Set: PMC9538974-JCB 202111137 TableS3.xlsx-AD16 EX527 Down Genes GO BP-Unnamed 61
Species: Homo sapiens
Database: Enrichr library Rummagene signatures
Study: PMC9538974
Set type: gene sets mined from supplementary tables of open-access papers
Resource: https://rummagene.com/

Labelled down (21):
- PAWR (pro-apoptotic WT1 regulator)
- BBS4 (Bardet-Biedl syndrome 4)
- ACVR1C (activin A receptor type 1C)
- PDGFD (platelet derived growth factor D)
- GLRX (glutaredoxin)
- COL1A1 (collagen type I alpha 1 chain)
- JAM2 (junctional adhesion molecule 2)
- LBP (lipopolysaccharide binding protein)
- ACSL4 (acyl-CoA synthetase long chain family member 4)
- CTSL (cathepsin L)
- ID1 (inhibitor of DNA binding 1)
- NFKBIA (NFKB inhibitor alpha)
- SBDS (SBDS ribosome maturation factor)
- CALCRL (calcitonin receptor like receptor)
- CTSV (cathepsin V)
- CHST11 (carbohydrate sulfotransferase 11)
- PDE3A (phosphodiesterase 3A)
- CCND3 (cyclin D3)
- PEX7 (peroxisomal biogenesis factor 7)
- ANGPT2 (angiopoietin 2)
- GSN (gelsolin)
